ARHGDIG (Homo sapiens): relations recorded in curated interaction databases

ARHGDIG interacts with AGTR1 (IntAct/BioGRID) [PMID 28298427]; BICRAL (IntAct/BioGRID) [PMID 32296183]; CDC42 (BioGRID/HPRD) [PMID 9113980, 26344197]; CEP170P1 (IntAct/BioGRID) [PMID 25416956]; GDI2 (BioGRID) [PMID 26344197]; HSD17B10 (BioGRID) [PMID 26344197]; KXD1 (IntAct/BioGRID) [PMID 25416956]; MED10 (IntAct/BioGRID) [PMID 32296183]; PPIB (BioGRID) [PMID 26344197]; RAC1 (BIND/BioGRID/HPRD) [PMID 14764880, 35271311]; RDX (BioGRID) [PMID 26344197]; RHOA (BioGRID/HPRD) [PMID 9113980, 26344197]; RHOB (BioGRID/HPRD) [PMID 8939998]; RHOG (BioGRID/HPRD) [PMID 8939998]; RHOH (BioGRID/HPRD) [PMID 11809807]; TACC3 (IntAct/BioGRID) [PMID 32296183]; VDAC1 (IntAct/BioGRID) [PMID 30021884].